Transcription factor: SOX2 (SRY-box transcription factor 2)
Organism: Homo sapiens
Source: UniBind robust binding sites (part 5 of 6)
Method: ChIP-seq peaks with a well-placed motif match, within 1000 bases of a transcription start site; from most of the collection's experiments

Genes with a site, most supported first, continued:
LOC100533852, PPIAP56, ENSG00000280302, ENSG00000289550, AP005264.1, PSMG2, SPIRE1, ENSG00000267239, AP002505.1, ENSG00000279275, LDLRAD4-AS3, GREB1L-DT, AC015878.2, SNRPD1, MIR133A1, GATA6, GATA6-AS1, ENSG00000289624, AC090912.3, CABLES1, NPC1, LINC02958, TTC39C, TTC39C-AS1, AC023983.1,
AC007922.3, LINC01915, ENSG00000264345, SS18, AC007996.1, AQP4-AS1, LOC105372042, AC117569.1, DSC2, DSG3, DSG2, AC021549.1, TTR, DSG2-AS1, B4GALT6, AC022960.2, TRAPPC8, GAREM1, LOC112268208, ASXL3, ENSG00000267642, ENSG00000280096, ZNF397, AC011815.2, ZSCAN30,
ZNF271P, AC011815.1, ZNF396, ENSG00000279074, GALNT1, RMP24, ENSG00000278986, ENSG00000267456, LOC101927879, LINC01902, LINC00907, SYT4, ENSG00000267337, SETBP1-DT, SETBP1, ENSG00000267101, ENSG00000267097, ENSG00000266988, SLC14A1, EPG5, ARK2C, LOC124904294, ELOA2, ENSG00000267800, ENSG00000287673,
CTIF, LOC105372107, ACAA2, SCARNA17, ENSG00000252139, ENSG00000267322, MBD1, ME2, SMAD4, ENSG00000289868, DCC, AC016383.1, LINC01919, ENSG00000264296, MBD2, DYNAPP2, RAB27B, AC007673.1, ENSG00000267112, LINC01929, TCF4-AS1, ENSG00000267325, LINC01416, AC009271.1, ENSG00000267712,
LOC105372132, WDR7, TXNL1, BOD1L2, AC100775.1, NARS1, AC027097.2, RNU6-742P, ALPK2, LOC105372146, ENSG00000224367, LMAN1, ENSG00000267269, RPLP0P12, PMAIP1, ENSG00000288800, AC090409.2, AC090409.1, AC027514.1, PHLPP1, BCL2, VPS4B, SERPINB5, SERPINB13, SERPINB8,
LOC105372165, LINC00305, CDH7, LOC105372173, AC005909.1, AC005909.2, AC090337.1, AC026585.1, DOK6, CD226, RTTN, LOC105372180, LINC01910, AC091646.1, ENSG00000264388, AC027458.1, ENSG00000263958, TIMM21, FBXO15, AC009704.3, AC015819.2, LINC01893, AC103808.5, ZNF516-AS1, ZNF516,
ZNF516-DT, ZNF236, MBP, AC093330.3, GALR1, AC125437.1, CDC34, BSG, ENSG00000267751, AC005391.1, CNN2, AC027307.3, PLK5, AC027307.1, UQCR11, ENSG00000267059, AC005256.1, ATP8B3, REXO1, AC012615.5, CSNK1G2, MKNK2, DOT1L, PLEKHJ1, MIR6789,
SF3A2, TLE2, KF456478.1, GNA15, GNA15-DT, SMIM24, DOHH, ENSG00000252408, PIP5K1C, APBA3, MRPL54, NMRK2, EEF2, YJU2, ENSG00000280247, SHD, STAP2, CHAF1A, MIR7-3, TINCR, SAFB2, SAFB, CATSPERD, LONP1, DUS3L,
RFX2-AS1, ENSG00000267299, ACSBG2, ENSG00000284490, ALKBH7, SH2D3A, MCOLN1, PNPLA6, ENSG00000268614, XAB2, PET100, ENSG00000268400, AC010336.3, ELAVL1, ENSG00000289255, FBN3, CERS4, MIR4999, ZNF558, MBD3L1, AC008734.2, ZNF266, ENSG00000287275, ZNF121, ZNF561,
ZNF561-AS1, ZNF562, AC008759.3, FBXL12, UBL5, DNMT1, MIR4322, S1PR2, ICAM1, ICAM4, ENSG00000167807, FDX2, ICAM3, TYK2, PDE4A, KEAP1, AP1M2, SMARCA4, SPC24, TMEM205, SWSAP1, AC024575.1, CNN1, ZNF491, AC008543.5,
ZNF440, ZNF69, ZNF844, RNA5SP466, ZNF709, ENSG00000269755, MTND2P40, WDR83OS, ENSG00000269590, DHPS, ENSG00000285589, TNPO2, JUNB, RTBDN-AS1, MAST1, FARSA, CALR, RAD23A, AC007787.1, ENSG00000279044, STX10, AC011446.3, ENSG00000267598, DDX39A, GIPC1,
MIR6795, AKAP8, AC005785.1, AKAP8L, WIZ, ENSG00000267517, HSH2D, AP1M1, AC020911.3, ENSG00000290070, SLC35E1, LOC105372295, TMEM38A, SMIM7, ENSG00000268790, MYO9B, HAUS8, USE1, NR2F6, ANO8, CCDC194, TMEM221, PGLS, PGLS-DT, MAP1S,
FCHO1, ELL, UBA52, REX1BD, COPE, DDX49, ARMC6, ENSG00000064489, RFXANK, ENSG00000213999, BORCS8, NR2C2AP, ENSG00000280282, TM6SF2, ENSG00000267629, LPAR2, GMIP, ZNF90, ZNF486, ENSG00000268357, ZNF431, BNIP3P25, LOC105372321, ZNF100, ZNF91,
ZNF675, RPSA2, ENSG00000279425, AC020905.1, AC005381.1, AC008991.1, AC011524.2, URI1, AC008507.2, ZNF536, ENSG00000289187, ENSG00000261316, ENSG00000267662, ENSG00000278875, AC011518.1, DPY19L3, DPY19L3-DT, AC008738.1, ENSG00000289378, AC008738.6, CEBPG, KCTD15, RN7SL150P, ZNF30, ENSG00000270876,
ENSG00000280106, GRAMD1A, ENSG00000269303, LOC124904701, LSR, ENSG00000226510, ZBTB32, LRFN3, WDR62, THAP8, ENSG00000280023, COX7A1, ZFP14, ENSG00000266973, ZNF790, ZNF345, ENSG00000291239, ZFP30, ZNF607, ENSG00000267552, DPF1, SPINT2, C19orf33, PSMD8, MAP4K1-AS1,
ENSG00000267375, ECH1, SIRT2, NFKBIB, SARS2, MRPS12, ENSG00000269172, PAF1, MED29, TIMM50, DLL3, EID2, LEUTX, ENSG00000187534, ZNF546, PLD3, C19orf47, PRX, SERTAD3, BLVRB, SPTBN4, NUMBL, ITPKC, COQ8B, EGLN2,
HNRNPUL1, CCDC97, LOC105372401, POU2F2, ENSG00000254887, MIR4323, ERF, ENSG00000268643, ENSG00000213904, PINLYP, AC006213.2, ENSG00000267191, ZNF221, ZNF226, AC138470.2, ZNF233, ENSG00000267590, ZNF235, ENSG00000224366, PVR, MIR8085, NECTIN2, APOC1P1, CLPTM1, TRAPPC6A,
BLOC1S3, PPM1N, VASP, EML2, ENSG00000279407, ENSG00000267395, SIX5, SYMPK, MYPOP, NOVA2, IGFL2, CALM3, PPP5D1P, STRN4, FKRP, AC008622.2, AP2S1, ARHGAP35, BBC3, LOC124904731, NAPA, BICRA, AC011466.1, ZNF114, ENSG00000268186,
ODAD1, LMTK3, MAMSTR, FTL, LHB, SNRNP70, AC011450.1, PIH1D1, RPL13A, RPS11, COX6CP7, FCGRT, PRR12, RRAS, CPT1C, AC011495.3, RNU6-841P, MED25, PNKP, IL4I1, ATF5, NUP62, MIR4751, IZUMO2, KCNC3,
AC008655.2, POLD1, JOSD2, LRRC4B, C19orf81, KLK6, KLK8, AC011473.3, KLK13, ENSG00000269681, ENSG00000269403, ZNF615, ZNF480, AC010320.3, ZNF610, ENSG00000289102, ZNF701, ZNF320, ZNF816, ZNF816-ZNF321P, ZNF813, CACNG7, AC010327.8, TNNT1, TNNI3,
DNAAF3, LOC124904795, SYT5, TMEM190, AC020922.3, ISOC2, ENSG00000279063, ZNF628, ENSG00000269859, SBK2, ZNF865, ZNF787, GALP, ENSG00000242411, ZSCAN5A, ZSCAN5A-AS1, ZNF583, ZNF471, ZNF264, ZNF547, TRAPPC2B, ENSG00000268133, ZNF548, ENSG00000269533, ZNF551,
ENSG00000269026, ZNF154, ZNF586, ZNF418, ZNF584, ENSG00000232098, ZNF132, ENSG00000269473, ZNF324B, ZBTB45, TRIM28, RN7SL525P, MZF1, RPL23AP79, ALKAL2, ENSG00000228643, ENSG00000233684, PXDN, ENSG00000289608, RNASEH1, RNASEH1-DT, ENSG00000286905, AC010907.1, ENSG00000224128, AC108025.1,
SOX11, AC010729.2, RNU6ATAC37P, KIDINS220, AC093904.4, GRHL1, LOC124900536, RNU7-176P, PDIA6, LINC01954, AC092687.1, KCNF1, FLJ33534, CIMIP5, ROCK2, RNA5SP84, GREB1, MIR4429, AC012456.2, ENSG00000290030, AC096559.1, AC009486.1, AC009486.2, LOC100506474, DDX1,
CYRIA, VSNL1, MSGN1, KCNS3, RDH14, NT5C1B, NT5C1B-RDH14, WDR35, WDR35-DT, LAPTM4A, RHOB, ENSG00000290108, AC012065.1, APOB, ENSG00000234207, ENSG00000224361, ENSG00000279526, AC009242.1, RN7SL610P, RNA5SP88, EFR3B, ASXL2, RPS2P15, SELENOI, ADGRF3,
CIB4, AGBL5, CGREF1, MPV17, PPM1G, NRBP1, SUPT7L, SLC4A1AP, MRPL33, LOC100505774, SNORD53, SNORD53B, TOGARAM2, AC105398.1, ENSG00000288553, YPEL5, LCLAT1, GALNT14, MEMO1, AL121655.1, ENSG00000289727, ENSG00000279544, LINC00486, RASGRP3, ENSG00000228262,
AC079352.1, HEATR5B, GPATCH11, EIF2AK2, AC007391.3, LINC03063, PIRAT1, AC016995.1, SOS1, TMEM178A, SLC8A1, AC007317.2, ENSG00000289082, DYNC2LI1, LRPPRC, ENSG00000288707, SLC3A1, PREPL, CAMKMT, LINC01833, ENSG00000276048, AC009236.1, RN7SL414P, RPL36AP14, RN7SL817P,
CRIPT, PIGF, CALM2, ENSG00000273269, MSH2, MSH6, LOC105374593, RNU6-282P, STON1-GTF2A1L, ELOBP3, AC009975.2, AC009971.1, SNORA75, LOC101927089, AC007682.1, NRXN1-DT, AC139712.3, ENSG00000228108, AC104781.2, ENSG00000227799, RPS27A, CLHC1, AC012358.3, PPP4R3B-DT, ENSG00000271115,
LOC124900539, ENSG00000233723, ENSG00000222030, AC010733.2, CCT4, RN7SL51P, TMEM17, AC092155.1, EHBP1-AS1, LGALSL, ENSG00000223935, LINC02579, SERTAD2, SPRED2, LINC01628, PNO1, DNAAF10, CNRIP1, FBXO48, ARHGAP25, GFPT1, AAK1, SMANTIS, ASPRV1, C2orf42,
PCYOX1, AC005234.2, ENSG00000235035, LINC01143, VAX2, ENSG00000277764, ANKRD53, PAIP2B, ENSG00000233971, EXOC6B, ALMS1, ENSG00000285068, ALMS1-IT1, PCGF1, ENSG00000233872, M1AP, HK2-DT, AC104135.1, AC005034.3, SUCLA2P2, CTNNA2, LRRTM1, DNAH6, ENSG00000186854, SH2D6,
PARTICL, MAT2A, VAMP5, RNF181, ENSG00000288858, USP39, C2orf68, ATOH8, MIR6071, ST3GAL5, MIR4779, IMMT, AC009309.1, MRPL35, RNU6-640P, EIF2AK3-AS1, IGKV6D-41, RPS24P6, AC103563.2, ZNF892, ENSG00000289370, AC008268.1, ACTR1B, LOC124900516, MGAT4A,
TSGA10, TBC1D8, TBC1D8-AS1, CNOT11, ENSG00000288948, SLC9A2, SLC67A2, TMEM182, AC073987.1, ENSG00000236141, AC068057.1, ENSG00000233639, POU3F3, AC018730.1, ENSG00000289498, TSLIG2, ENSG00000272994, AC108058.1, FHL2, LINC02946, ENSG00000235522, ENSG00000238250, GCC2-AS1, SEPTIN10, SOWAHC,
ENSG00000231099, MALL, BUB1, LOC105373554, ENSG00000236307, RN7SL297P, AC093675.2, FBLN7, ZC3H6, CHCHD5, IL1A, PAX8, MIR4782, AC104653.2, AC010982.1, DBI, C2orf76, SCTR-AS1, PTPN4, EPB41L5, RALB, LOC124907880, CLASP1, NIFK-AS1, TSN,
SLC6A14P3, GYPC, AC110926.2, IWS1, GPR17, LIMS2, LINC01856, SMPD4, MZT2B, ENSG00000224352, VMA22, IMP4, ENSG00000226886, ENSG00000228721, ENSG00000279512, NCKAP5-AS2, NCKAP5, MGAT5, ENSG00000289534, ENSG00000234060, CCNT2, ENSG00000224043, MAP3K19, R3HDM1, LCT-AS1,
MCM6, DARS1-AS1, ENSG00000289974, LINC02631, AC092620.2, LOC105373643, RRN3P4, ARHGAP15, AC092652.3, QTMAN-AS1, QTMAN, ENSG00000279166, ENSG00000273537, ENSG00000277444, ENSG00000287115, ENSG00000235352, AC079248.1, RNU6-715P, ENSG00000229143, RNU6-1275P, AC009480.1, ORC4, MBD5, EPC2, RNU2-9P,
LYPD6B, LINC01818, RND3, LINC01920, AC104777.1, CACNB4, ENSG00000283228, FMNL2, RNA5SP107, MTCYBP9, MTND6P9, NR4A2, ENSG00000283436, AC013731.1, RNU6-932P, ENSG00000231158, ENSG00000234890, AC008277.1, BAZ2B-AS1, BAZ2B, LY75, LY75-CD302, PLA2R1, LOC100131736, TANK,
ENSG00000224467, SLC4A10, AC062022.2, AC008063.2, IFIH1, GCA, KCNH7-AS1, FIGN, GRB14, CSRNP3, AC009495.1, ENSG00000236107, ENSG00000254552, B3GALT1, AC073050.1, STK39, RN7SL813P, CERS6, DHRS9, LRP2, PHOSPHO2, CFAP210, ENSG00000213160, SSB, RNU6-1006P,
ERICH2, ENSG00000234350, AC007405.4, DCAF17, METTL8, SLC25A12, DLX1, ITGA6, AC078883.2, PDK1, ENSG00000225205, CIRSR, SCRN3, ENSG00000279884, WIPF1, CHN1, AC009336.1, LINC01117, AC092162.2, RNU6-187P, HNRNPA3, AC079305.3, MIR4444-1, MIR3128, MIR6512,
IFT70B, ENSG00000213962, OSBPL6, CWC22, ENSG00000270289, UBE2E3, ENSG00000236153, ITPRID2, ENSG00000260742, PPP1R1C, PDE1A, ENSG00000272800, LOC105373780, AC009315.1, ENSG00000231646, ENSG00000237877, ITGAV, ZSWIM2, TFPI, COL3A1, COL5A2, ENSG00000288866, SLC40A1, OSGEPL1, OSGEPL1-AS1,
NEMP2, NEMP2-DT, NAB1, AC006460.2, NABP1, ENSG00000288900, ENSG00000274845, CAVIN2, ENSG00000233766, TMEFF2, AC104823.1, LINC01825, DNAH7, HECW2-AS1, ANKRD44-IT1, COQ10B, HSPE1, HSPD1, HSPE1-MOB4, PLCL1, AC020719.1, ENSG00000225421, AC020718.1, RNU7-147P, C2orf69,
LOC101927687, SPATS2L, RNU1-133P, CLK1, NDUFB3, HYCC2, RNU7-45P, MTCO2P16, MPP4, FZD7, PSMA2P3, AC079354.2, SUMO1, AC064836.4, ICA1L, NBEAL1, RN7SL670P, NRP2, INO80D, ENSG00000223725, IDH1, IDH1-AS1, PTH2R, H3P9, IKZF2,
AC079610.1, AC079610.2, SPAG16, ENSG00000196096, BARD1, SNHG31, LOC102724849, ENSG00000237525, XRCC5, AC012513.1, ENSG00000233581, SMARCAL1, ENSG00000235042, RPL37A, RPL37A-DT, LINC01280, IGFBP5, LOC124907978, CXCR2, TMBIM1, CYP27A1, NHEJ1, ABCB6, SPEG, INHA,
OBSL1, AC093843.1, ENSG00000232089, ENSG00000290000, EPHA4, ENSG00000234446, ENSG00000233868, ACSL3, SCG2, AP1S3, CUL3, MIR4439, MFF-DT, SCYGR9, FBXO36, ITM2C, AC012507.3, RNU1-93P, ENSG00000237039, AC017104.3, NUCLEOLIN, ENSG00000289018, PDE6D, RPL28P2, ECEL1P2,
ECEL1, GIGYF2, AC064852.1, RNU6-107P, SCARNA6, PPFIA1P1, ENSG00000279809, ENSG00000280744, LOC101927896, SH3BP4, AC114814.1, AGAP1-IT1, AGAP1, RNU1-31P, COPS8, COPS8-DT, LRRFIP1, RAMP1, ESPNL, LINC02610, AC012485.1, LOC124908011, ENSG00000220256, PPP1R7, PASK,
HDLBP, SEPTIN2, AC104841.1, LOC105373974, RNA5SP122, AC114730.1, RBCK1, SDCBP2, SDCBP2-AS1, NSFL1C, PDYN-AS1, ENSG00000227663, TGM3, CPXM1, DDRGK1, SLC4A11, ENSG00000288577, DNAAF9, PRNT, AL121890.5, LINC00654, SHLD1, CHGB, MCM8-AS1, LAMP5,
LAMP5-AS1, ENSG00000286740, ENSG00000243961, LOC105372524, AL158042.1, AL109837.2, SPTLC3, SEL1L2, AIMP1P1, RN7SL864P, FLRT3, ENSG00000226229, AL132765.2, BANF2, KAT14, ZNF133, DTD1, RN7SL638P, LINC00652, LCDR, CFAP61, CRNKL1, LOC124904880, RALGAPA2, LINC00237,
AL121759.1, NKX2-4, LOC105372558, ENSG00000233492, LOC284788, ENSG00000230492, LINC01431, RNU6-1257P, AL035252.5, AL121772.2, ABHD12, NINL, ZNF337, ENSG00000226465, LOC124900462, HM13-IT1, BCL2L1-AS1, TPX2, ENSG00000289492, RNA5SP481, ENSG00000226239, AL049539.1, ENSG00000286311, NOL4L-AS1, EFCAB8,
CBFA2T2, NECAB3, AL121906.1, ZNF341, LOC124904890, RALY, RALY-AS1, PIGU, EDEM2, ENSG00000235214, EIF6, UQCC1, RNU6-759P, CPNE1, RBM12, SCAND1, DLGAP4, DLGAP4-AS1, ENSG00000289373, MANBAL, BLCAP, CTNNBL1, LOC124904975, SNHG11, DHX35,
ENSG00000261431, AL023803.3, ENSG00000223864, ENSG00000229976, ENSG00000235102, IFT52, Z98752.4, GTSF1L, OSER1, OSER1-DT, ADA, AL118522.1, SEMG2, ENSG00000233352, WFDC13, ACOT8, ZSWIM3, CTSA, NEURL2, AL008726.1, PCIF1, AL162458.1, SLC35H1, LOC124904917, ELMO2,
ENSG00000215452, ZNF334, TP53RK, ENSG00000271784, SLC2A10, LOC100131496, LOC101927377, ENSG00000289329, ENSG00000289848, ENSG00000289895, RPL35AP, LINC00494, AL137078.2, PTGIS, SNAI1, UBE2V1, RIPOR3-AS1, RPSAP1, LINC01429, LINC01524, AL391097.2, ENSG00000235415, MIR4756, BCAS1, AL133335.2,
PFDN4, ENSG00000235166, MIMS2, CASS4, RTF2, AL109806.2, RAE1, ENSG00000291067, VAPB, APCDD1L-DT, AL050327.1, ENSG00000276722, AL389889.2, SYCP2, PPP1R3D, FAM217B, CDH4, PSMA7, ENSG00000289537, RPS21, RPS21-DT, CABLES2, ENSG00000275437, RBBP8NL, LOC105372710,
AL357033.3, SLCO4A1-AS1, NTSR1, OGFR, OGFR-AS1, GID8, AL096828.1, LOC105372725, PPDPF, ARFRP1, ZGPAT, ENSG00000286146, ABCC13, HSPA13, LOC105372738, RBMX2P1, AF127577.3, ENSG00000235609, SNORD74B, AP000962.3, MIR125B2, ENSG00000226580, CHODL, AF240627.1, ENSG00000233236,
AP001136.1, ENSG00000219368, MIR155, JAM2, ATP5PF, GABPA, ENSG00000235514, RNU6-926P, ADAMTS1, ENSG00000232855, HEMK2, LINC00189, AF096876.1, KRTAP8-1, ENSG00000230323, URB1, ENSG00000256073, ENSG00000252045, SYNJ1, PAXBP1-AS1, PAXBP1, EPCIP-AS1, LINC00945, IFNAR2, IFNAR2-IL10RB,
IFNAR1, ENSG00000289238, IFNGR2, ENSG00000249209, LINC00310, CLIC6, ENSG00000230212, CBR3, CBR3-AS1, MORC3, AP000692.2, CHAF1B, AP001429.1, VPS26C, AP001412.1, AP001437.1, AP001437.2, ENSG00000289927, ENSG00000231480, LOC105372802, ENSG00000205622, GET1, SH3BGR, B3GALT5-AS1, LINC00112,
LINC00479, ENSG00000289322, ABCG1, RNA5SP492, SLC37A1, NDUFV3, LINC01679, HSF2BP, RRP1B, PDXK, AP001053.1, AATBC, PFKL, IMMTP1, UBE2G2, ENSG00000236519, ADARB1, COL18A1, COL18A1-AS2, ENSG00000288885, COL6A1, S100B, PRMT2, HDHD5, CECR3,
AC007666.2, BCL2L13, ATP6V1E1, FAM230E, DGCR5, MRPL40, COMT, DGCR8, ZNF74, KLHL22, SNAP29, PI4KA, LRRC74B, ENSG00000206145, ENSG00000290799, UBE2L3, CCDC116, PPIL2, IGLVV-66, ENSG00000233720, ENSG00000226420, GUSBP11, ENSG00000290440, SMARCB1, ADORA2A-AS1,
LRRC75B, AL022323.3, ENSG00000271138, ASPHD2, TPST2, ENSG00000226912, MIAT, ENSG00000278404, ENSG00000231369, AL020994.1, LOC105372980, AL050402.1, ENSG00000224027, ENSG00000227838, MN1, TTC28-AS1, MIR5739, RN7SL162P, ZNRF3-AS1, C22orf31, RNU6-810P, RHBDD3, EWSR1, AP1B1, ENSG00000290778,
LOC105372988, ENSG00000279699, RNU6-564P, AC004832.4, AC004832.5, LOC107985579, ENSG00000214161, OSBP2, MORC2, TUG1, PISD, ENSG00000285404, ENSG00000227813, YWHAH, MIR4764, LARGE1, LARGE1-AS1, ENSG00000286592, HMGXB4, AL022334.2, Z95114.4, ENSG00000288778, Z82215.1, MYH9, MYH9-DT,
AL022313.2, AL022313.4, Z80897.1, KCTD17, CARD10, GGA1, SH3BP1, ENSG00000285304, ENSG00000100101, NOL12, ANKRD54, MIR658, SLC16A8, PLA2G6, TMEM184B, DMC1, CBX6, APOBEC3A, LOC107985563, RPL3, SNORD43, TAB1, TMA7B, TNRC6B, ENSG00000261202,
XPNPEP3, DNAJB7, TOB2, ENSG00000289841, POLR3H, SNU13, C22orf46P, ENSG00000231261, ENSG00000184068, CENPM, SMIM45, SEPTIN3, LINC01315, CYB5R3, SCUBE1-AS1, SCUBE1, ENSG00000180150, SAMM50, PHF21B, NUP50, NUP50-DT, MIR1249, ENSG00000231711, ENSG00000182257, ENSG00000241990,
AL121672.3, CELSR1, ENSG00000288754, TBC1D22A, TRCR1, LOC105377205, ZBED4, MLC1, PPP6R2, CIMAP1B, SYCE3, RNU6-409P, CHL1, ENSG00000224318, LINC01266, CNTN6, AC018814.1, IL5RA, ENSG00000287720, ITPR1, ITPR1-DT, AC023481.1, AC034187.1, SSUH2, THUMPD3,
AC026191.1, THUMPD3-AS1, MTMR14, BRPF1, OGG1, RPUSD3, JAGN1, TATDN2, ENSG00000289763, LINC00606, PPARG, MKRN2OS, RAF1, CAND2, RPL32, ENSG00000238138, ENSG00000287059, ENSG00000228242, ENSG00000290044, GRIP2, RHBDF1P1, AC090952.2, FAM194C, AC087591.1, FGD5-AS1,
MRPS25, SH3BP5-AS1, AC090948.2, AC091493.1, RPL31P19, KCNH8, ENSG00000287069, KAT2B, RNU6-815P, RNU6-788P, UBE2E1, LINC00691, RPEP2, LRRC3B, ENSG00000225386, NEK10, CMC1, RBMS3, MTND4LP9, KLHL25P1, MIR466, CMTM7, CMTM6, CNOT10, RNU6ATAC4P,
GOLGA4, GOLGA4-AS1, ITGA9, PLCD1, DLEC1, MYD88, EXOG, WDR48, SCN11A, GORASP1, TTC21A, AC092053.2, CENPPP1, RNU4-56P, ENTPD3-AS1, ENSG00000291315, MRPS31P1, ULK4, RPL7AP83, ENSG00000289558, NKTR, KRABD1-AS1, KRABD1, GASK1A, SNRK,
ANO10, MIR138-1, AC098649.1, SACM1L, ENSG00000230530, LZTFL1, ENSG00000226933, CCR1, CCR3, UQCRC2P1, CCR5, LRRC2, MYL3, CCDC12, NBEAL2, MRPL57P3, SNORD13P3, ENSG00000289507, PTPN23, PTPN23-DT, ELP6, CDC25A, PLXNB1, UCN2, SLC25A20,
WDR6, USP19, CIMIP7, USP4, DAG1, ENSG00000244730, IP6K1, CAMKV, RBM15B, RAD54L2, IQCF6, ABHD14A-ACY1, ABHD14A, ENSG00000285685, POC1A, TWF2-DT, TWF2, WDR82, GLYCTK, NISCH, SNORD19, ENSG00000252787, ENSG00000280904, NEK4, STIMATE,
STIMATE-MUSTN1, TKT, SNORD38C, LOC124900563, SELENOK, ENSG00000289063, ESRG, LRTM1, ENSG00000240708, WNT5A-AS1, TASOR, APPL1, RNU6-1181P, DNAH12, SLMAP, DNASE1L3, SNRPB2P1, AC093418.1, FHIT, PTPRG, RNU2-10P, CADPS, RNA5SP134, THOC7-AS1, ATXN7,
SCAANT1, LOC124906380, ADAMTS9-AS2, MAGI1-AS1, SLC25A26, RN7SL482P, AC114401.1, TAFA1, FRMD4B, AC104445.1, ENSG00000270562, PROK2, LOC105377156, AC112219.2, LOC124909396, PPP4R2, RNU6-1270P, RNU7-119P, PDZRN3-AS1, ENSG00000241022, AC108752.1, MRPS17P3, ROBO1, AC017015.2, LINC03214,
LINC02070, VGLL3, ENSG00000288780, ENSG00000248365, ENSG00000232535, LOC105373999, CLDND1, CLDND1-AS1, ENSG00000241305, AC129803.1, TBC1D23, TOMM70, LNP1, TMEM45A, ENSG00000243495, TFG, RNU6-865P, ABI3BP, RNY1P12, ENSG00000244652, DUBR, CSP2, AC063944.3, LINC00635, IFT57,
HHLA2, MYH15, RPL13P8, CIP2A, DZIP3, DPPA2, ENSG00000289069, ENSG00000242242, CD96, PLCXD2, ABHD10, TMPRSS7, MIR567, ENSG00000283669, ENSG00000242770, CD200R1P1, GTPBP8, AC074044.1, RMP64, NEPRO-AS1, BOC, CFAP44-AS1, USF3, ATP6V1A, AC128687.3,
DRD3, AC093010.3, ZBTB20-AS5, ZBTB20-AS4, AC026341.3, ENSG00000242816, B4GALT4, ARHGAP31-AS1, RFKP3, LRRC58, BTNL12P, AC126182.3, AC072026.3, STXBP5L, AC072026.2, POLQ, HCLS1, SLC15A2, CSTA, MIX23, SEMA5B, HACD2, ENSG00000239523, MYLK, AC020634.2,
CCDC14, RNU6-143P, AC022336.2, HEG1, ZNF148, ENSG00000289324, SNX4, SLC41A3, LOC124909425, ALDH1L1, ALDH1L1-AS2, LOC105374088, CHCHD6, ENSG00000280053, LINC02016, SEC61A1, RUVBL1, GATA2, POU5F1P6, RPN1, EFCC1, ENSG00000206417, RN7SL752P, AC083799.1, RNU6-726P,
NUDT16, NUDT16-DT, ACP3, UBA5, ACAD11, TMEM108, TOPBP1, ENSG00000291042, TF, SLCO2A1, HMGB3P14, ENSG00000214288, RNA5SP141, RPL31P23, SLC35G2, NCK1, NCK1-DT, IL20RB, DZIP1L, ENSG00000286396, ARMC8, PIK3CB, MRPS22, AC016933.1, AC117383.1,
RNF7, ENSG00000285558, LOC105374134, RNU6-1294P, PLS1, TRPC1, AC072028.1, PCOLCE2, PAQR9, PAQR9-AS1, AC131210.1, ENSG00000248374, DIPK2A, ENSG00000289986, ENSG00000244358, PLSCR4P1, PLSCR5-AS1, ENSG00000243620, AC092925.1, AC092958.2, CPB1, TM4SF1-AS1, TM4SF4, RNF13, PFN2,
ENSG00000241947, AC117386.2, ENSG00000278234, EIF2A, SELENOT, ENSG00000271711, ENSG00000244668, LOC101928105, CLRN1, ENSG00000239265, MED12L, AC078816.1, GPR87, ENSG00000250271, ENSG00000290514, AADAC, ENSG00000289315, AC026347.1, LOC102724289, AC117394.2, ENSG00000289885, RAP2B, LINC03109, ENSG00000238755, ENSG00000279305,
AC092994.1, RPL9P15, AC073359.2, LOC105374171, AC104831.1, ENSG00000242925, AC104472.5, KCNAB1-AS2, ENSG00000241879, LINC00881, ENSG00000289409, LINC00880, SLC66A1LP, RSRC1, AC080013.4, RARRES1, LOC100287290, IQCJ-SCHIP1, SCHIP1, LINC01100, RPL35AP10, MIR15B, SCARNA7, ARL14, SRP14P5,
ENSG00000241767, SLITRK3, LINC01322, PDCD10, SERPINI1, LRRC77P, AC026353.1, ENSG00000206120, AC124893.1, AC092954.1, AC073288.1, AC026316.2, RPL22L1, TMEM212, ENSG00000279862, LINC02068, AC068759.1, ENSG00000289417, RPL8P4, ENSG00000226779, RNU4-91P, TMEM38BP1, TBL1XR1, LINC02015, LOC124900560,
MFN1, AC007620.3, RPL29P34, LOC124906348, USP13, PEX5L-AS2, AC068308.1, ENSG00000289435, SOX2, LINC01206, ENSG00000244247, MAP6D1, AC131235.3, EIF2B5, ENSG00000272721, VWA5B2, EIF4G1, THPO, ENSG00000289500, AC107294.3, C3orf70, MAP3K13, RPL34P10, NMRAL2P, FETUB,
SNORA63, SNORA63B, SNORA81, MIR1248, SST, BCL6, ENSG00000289331, ENSG00000290021, AC092941.1, AC092941.2, AC022498.1, ENSG00000288794, RNU6-1109P, ENSG00000238077, GCNT1P3, ATP13A5, LINC02026, LINC02037, ENSG00000271483, XXYLT1-AS2, ENSG00000229325, RNU4-89P, SENP5, ENSG00000289446, RUBCN,
AC055764.2, LMLN, RNU6-621P, ZNF718, ZNF721, ABCA11P, FGFRL1, LOC124900184, ENSG00000273179, SPON2, CTBP1-AS, UVSSA, FAM53A, SLBP, FGFR3, NSD2, NELFA, ENSG00000249006, ENSG00000249047, POLN, HAUS3, ENSG00000290263, MXD4, ZFYVE28, CFAP99,
SH3BP2, ADD1, AL121750.1, HTT, HTT-AS, RGS12, LRPAP1, NSG1, ENSG00000280310, STK32B, LINC01587, EVC, ENSG00000289414, WFS1, MRFAP1, KIAA0232, TBC1D14, AC097382.3, ABLIM2, ACOX3, TRMT44, AC105345.1, CPZ, WDR1, ENSG00000289865,
CLNK, RNA5SP156, RAB28, LINC01097, NKX3-2, BOD1L1, MIR5091, ENSG00000250634, CPEB2, CC2D2A, TAPT1, AC104656.1, LDB2, LAP3, NCAPG, DCAF16, ENSG00000248515, SLIT2, SLIT2-IT1, ENSG00000250243, PPARGC1A, DHX15, ZCCHC4, SLC34A2, CCKAR,
LOC124900179, ENSG00000286321, AC097480.1, ENSG00000276507, AC068944.1, ENSG00000286212, AC116611.1, ARAP2-AS1, ENSG00000251438, ENSG00000280015, AC021860.1, TLR1, AC079921.2, KLB, UGDH, ENSG00000271278, RHOH, AC095057.2, RPL37P14, ENSG00000287182, UCHL1, UCHL1-DT, ENSG00000249216, LINC00682, ENSG00000260519,
AC096586.2, GNPDA2, GABRA2, MIR8053, CORIN-AS1, NFXL1, CNGA1, LOC124900886, SLC10A4, ZAR1, OCIAD1, OCIAD2, LRRC66, SGCB, LINC02480, SNORA26, MIR4449, LOC107986281, RASL11B, AC110792.2, PDGFRA, AC098868.1, KIT, TMEM165, NMU,
RNU6-276P, EXOC1L, RNU6-652P, AC110611.1, PAICS, PPAT, SRP72, ENSG00000289393, RPL17P20, AC013724.1, AC092596.1, MIR548AG1, LOC101927145, EPHA5-AS1, CENPC, TMPRSS11CP, MTND2P41, FTLP10, TMPRSS11BNL, ENSG00000291282, MUC7, ENAM, GRSF1, COX18, AFM,
INKILN, PARM1, ENSG00000260265, ART3, CXCL11, NUP54, ENSG00000286074, CCDC158, ENSG00000233860, SEPTIN11, ENSG00000289586, ENSG00000289443, CCNI, ENSG00000289496, ENSG00000289379, ENSG00000248926, ANXA3, LOC101928893, PAQR3, ENSG00000249307, LINC00989, RASGEF1B, ENSG00000284516, AC124016.2, TMEM150C,
LIN54, PLAC8, ABRAXAS1, WDFY3-AS1, WDFY3, AC108021.1, AFF1, SCPPPQ1, DMP1-AS1, IBSP, SPP1, AC131944.1, ABCG2, PPM1K, PPM1K-DT, HERC6, PYURF, PIGY, PIGY-DT, ENSG00000249755, TIGD2, RNU6-907P, AC097478.1, AC108515.1, STPG2,
TSPAN5, EIF4E, AC019131.1, METAP1, ADH5, LOC100507053, ADH4, C4orf54, ENSG00000279098, EMCN, MIR1255A, ENSG00000286124, SLC39A8, NFKB1, MANBA, AC018797.3, RNU7-151P, CXXC4, AC004069.1, TET2, ARHGEF38-IT1, TBCK, AIMP1, PAPSS1, HADH,
LEF1, LEF1-AS1, PLA2G12A, EGF, LOC105377366, ENSG00000288685, TIFA, ALPK1, AC106864.1, LOC100422627, CAMK2D, ENSG00000248716, MIR577, NDST4, TRAM1L1, ENSG00000288921, NDST3, SNORA24, ENSG00000230671, METTL14-DT, PDE5A, ENSG00000250344, CCNA2, BLTP1, IL2,
AFG2A, NUDT6, LOC124900774, SPRY1, PPIAP76, ANKRD50, FAT4, AC097462.3, HSPA4L, PLK4, LINC03140, C4orf33, PCDH10, PCDH10-DT, LOC105377438, AC107463.1, ENSG00000251440, ENSG00000280352, AC131956.2, LINC00499, ENSG00000248397, ENSG00000250195, NOCT, RNU6-531P, ELF2
